normal rate of mitotic spindle elongation during prophase
Schizosaccharomyces pombe, PomBase single-locus phenotype annotations

A cellular process phenotype observed in the vegetative growth phase of the life cycle in which the rate, or speed, of mitotic spindle elongation is normal (i.e. indistinguishable from wild type) during prophase.

Identifier: FYPO:0006258
Synonyms: normal mitotic spindle elongation rate during prophase; normal rate of mitotic spindle elongation during prophase during vegetative growth; normal rate of spindle elongation during mitotic prophase; normal rate of spindle elongation during prophase of mitosis
Parent terms: is a normal rate of mitotic spindle elongation

Genes whose perturbation gives this phenotype (1):
- dcn1 (neddylation protein Dcn1): dcn1delta (deletion, microscopy) PMID:28455357
